Organism: Homo sapiens
Source: DisGeNET, all sources
Class: Disease or Syndrome

Score 0.1 to 0.3 (18):
GNAO1, KCNA1, NEUROD2, PSAP, SCN2A, CDKL5, STXBP1, CASK, DPM2, PIGQ, PNKP, PIGP, PCDH19, SLC25A22, TRIM8, SIK1, ARX, ACSF3

Disease: Generalized clonic seizures
UMLS: C4023499
